Cell type: Red blood cell (erythrocyte), Bone marrow
Species: Mus musculus
Database: CellMarker 2.0
Cell Ontology: CL:0000232
Papers: Transcriptional Heterogeneity and Lineage Commitment in Myeloid Progenitors. Cell 2015 (PMID 26627738) | Single-cell characterization of haematopoietic progenitors and their trajectories in homeostasis and perturbed haematopoiesis. Nature cell biology 2018 (PMID 29915358) | Extensive Remodeling of the Immune Microenvironment in B-cell Acute Lymphoblastic Leukemia. Cancer cell 2020 (PMID 32470390) | Immune cells surveil aberrantly sialylated O-glycans on megakaryocytes to regulate platelet count. Blood 2021 (PMID 34324649) | CD62L expression level determines the cell fate of myeloid progenitors. Stem cell reports 2021 (PMID 34798065)
Tissue: Bone marrow
Condition: normal

Marker genes (14):
- Klf1 (Kruppel-like transcription factor 1 (erythroid)): single-cell sequencing (PMID 26627738)
- Hba-a1 (hemoglobin alpha, adult chain 1): experiment (PMID 32470390)
- Hbb-bs (hemoglobin, beta adult s chain): reported as Beta-s; single-cell sequencing (PMID 26627738)
- Ly76 (lymphocyte antigen 76): experiment (PMID 34798065)
- Ca1 (carbonic anhydrase 1): single-cell sequencing (PMID 29915358)
- Phf10 (PHD finger protein 10): single-cell sequencing (PMID 26627738)
- Rhd (Rh blood group, D antigen): experiment (PMID 32470390)
- Ca2 (carbonic anhydrase 2): single-cell sequencing (PMID 26627738)
- Gata1 (GATA binding protein 1): single-cell sequencing (PMID 26627738)
- Gata2 (GATA binding protein 2): single-cell sequencing (PMID 26627738)
- Gfi1b (growth factor independent 1B): single-cell sequencing (PMID 26627738)
- Cited4 (Cbp/p300-interacting transactivator, with Glu/Asp-rich carboxy-terminal domain, 4): single-cell sequencing (PMID 26627738)
- Zfpm1 (zinc finger protein, multitype 1): single-cell sequencing (PMID 26627738)
- Hba-a2 (hemoglobin alpha, adult chain 2): experiment (PMID 32470390); single-cell sequencing (PMID 26627738, 29915358)
